Organism: Homo sapiens
Source: ChEA3 tissue library, lung
Content: genes co-expressed with the factor in samples of this tissue

Co-expressed genes (300):
FETUB, NTRK2, SLC9A2, PKP1, CYP26A1, TP63, UGT1A7, CERS3, IGSF3, SACK1C, SLC20A2, SOX2, PTPRZ1, GBP6, ARTN, GRHL3, GPR149, RAPGEFL1, PERP, GSTA9P, SACK1B, NFE2L2, NR5A1, RP11-443P15.2, DSC3,
GSTA1, PGLYRP3, SPRR3, BICD2, GCLC, DIP2B, SPAST, IL36RN, MRAP2, IPPK, CALML3, GJB5, DSG3, CSTA, LRRC4, ARHGEF4, ABCC5, POF1B, RAET1L, PLD1, PLA2R1, KRT77, ADH7, VSNL1, KRT17,
PTGFRN, TUFT1, IRF6, JUP, PGAP1, NTS, DNAJC19P5, TMPRSS11F, LRRC8A, EXOC6B, HAS3, KLF5, LSG1, NECTIN1, RTKN, SERPINB13, KIAA1671, CYCSP6, SUSD4, UPK1B, FGFR2, ADAM23, LRRC8E, SLC2A1, CKMT1B,
SLC6A8, RP4-667H12.4, MPPED1, KCNH1, MARK1, OTX1, JAG1, ATP11B, ACAP2, FZD6, CLDN1, SACK1D, RP11-345I18.1, BMS1P19, PHLDB2, FAM110C, PHF24, SELENOI, OR6C70, LYPD3, TMPRSS11A, RPTN, IGF2BP2, GJB6, CTSV,
FAM117B, PAK5, WNT2B, PARD3, ABCA13, SOX21, CYP2S1, TRIM29, AFG3L2, SLC44A1, PGBD5, KLRG2, DLK2, BMP7, TMPRSS11E, SH3RF2, FXR1, HOXD11, AC005336.4, PTHLH, KCNK1, FAT2, GLTP, SLC16A1, TMTC3,
SERPINB5, SLC2A12, EIF4G1, TMEM117, AC255093.2, PCYT1A, PTBP3, CTC-518B2.8, KRT15, KPNA4, OBSCN-AS1, IGHV5-78, NUP205, CELSR2, SPRR1B, ITGA6, GPR50, TENM2, CHODL, LRPPRC, RHCG, CNTNAP2, TMEM14A, MYO19, RP11-393K19.1,
TMEM79, QSOX2, CDH1, GJB3, DLG1, CTPS1, RP11-601H16.1, FGFBP1, EN1, ACAD9, CYP4F11, CKMT1A, TFAP2A, GFM1, SERPINB12, LARGE2, PUS7, SLC49A4, NDRG4, BCL11A, LRRC1, POLQ, SLC6A9, KCNQ5, ATL2,
DDX31, CLCA2, NIPAL1, TMPRSS4, PPIAP10, RAD51AP1, RFC5, ATP13A5, GJB7, RBM19, SACK1G, PPL, CALML6, SINHCAF, CHRM3, KREMEN2, GPR87, TBL1XR1, B4GALT4, AC114812.10, DENND2C, TMPRSS11D, UPF2, TET3, RAD54L,
AC013410.2, ARHGAP8, C15orf62, ACTL6A, XXYLT1, KMT5A, KRT6A, ETV4, POMK, UBXN7, ITGA2, NOP2, IGF2BP3, DHX37, MCM10, MMP13, MARS2, RP11-22B23.1, NCAPG2, TACSTD2, RP1-152L7.5, PPFIA3, GMPS, HJURP, TCF20,
OR8B9P, CD109, PRKDC, F11R, NUP155, DIPK2A, CTB-60B18.22, RP11-572C15.3, DVL3, FERMT1, KIF21A, BNC1, TCHH, ZDHHC23, CDH3, TGS1, CDCA3, DQX1, HAPLN2, CXADR, CDK5R1, ABCC1, TICRR, SPTBN2, C1orf226,
GALNT14, TTLL12, NCKAP1, DSP, KIFC1, NSUN2, CTB-60B18.23, ATR, TMEM185B, ZFP64, CIP2A, MELK, POLR1B, SOWAHC, DDX27, RP11-474G23.1, UBQLN1, MSH6, MAP4K3, ATP1B3, WDR3, KDM3A, PLEKHM1, TFAP2C, CKS1B,
MASTL, AC006486.9, KHDC4, GBX2, FOXL2, UBE3C, PPAN, ID3, EZH2, TAF2, MAGEB6, MEGF10, ZNF770, ADAM17, GTF3C3, FAM135A, CDCA8, MYBBP1A, XG, UBE2S, CCDC137, WNK2, KCTD1, BUB1, KRT16

Transcription factor: FOXE1 (forkhead box E1)
